Organism: Mus musculus
Source: Alliance of Genome Resources curated wild-type expression
Aspect: anatomical structure

Genes expressed here (2):
- Bhlha9 (basic helix-loop-helix family, member a9): (TS21, knock-in reporter) PMID:24852374
- Fgf20 (fibroblast growth factor 20): (TS21, RNA in situ) PMID:11900978

Structure: interdigital region epithelium
Identifier: EMAPA:32617
Parent terms: is a limb epithelium; part of limb interdigital region
